# KMT2D

Organism: Homo sapiens
Source: miEAA, NPInter mature

microRNAs (17):
hsa-miR-1224-3p, hsa-miR-760, hsa-miR-1229-3p, hsa-miR-495-3p, hsa-miR-766-3p, hsa-miR-615-3p, hsa-miR-125b-5p, hsa-miR-106b-3p, hsa-miR-877-3p, hsa-miR-93-3p, hsa-miR-744-3p, hsa-miR-5688, hsa-miR-4676-3p, hsa-miR-15b-5p, hsa-miR-375-3p, hsa-miR-892c-3p, hsa-miR-452-3p
